Keratosis seborrheic
Homo sapiens, Enrichr library Rare Diseases AutoRIF ARCHS4 Predictions

Set type: genes associated with a disease
Resource: https://amp.pharm.mssm.edu/geneshot/

Genes (200):
ABCC1, ABCD1, ACIN1, ACTN4, ADAM15, AKT1, AKT1S1, ANAPC2, ANKRD52, ANXA11, AP1B1, AP3D1, APH1A, ARHGEF11, ARHGEF2, ATXN2L, ATXN7L3, B4GALT5, BAG6, BCL3, BLTP2, CALR, CAPN1, CAPNS1, CAPZB,
CARM1, CCAR2, CCDC71, CDC42BPB, CEBPB, CENPB, CERS2, CHMP4B, CHPF2, CLCN7, CLPTM1, CLUH, CMTR1, CNOT12, CSNK1G2, CTSZ, DCAF15, DHX37, DHX38, DLST, DNM2, EHBP1L1, EHD1, EIF3B, EIF4G1,
ELF4, ERF, ESRRA, FAM120A, FBRS, FBXL19, FLII, FLNA, FOSL2, FURIN, GAA, GAK, GANAB, GATAD2A, GCN1, GNAI2, GNB2, GRINA, GRN, HDGF, HDLBP, HIRA, HNRNPL, HNRNPUL1, IER3,
ILRUN, INCENP, INF2, INPPL1, INTS1, IRAK1, ISY1-RAB43, KDM5C, KHNYN, KHSRP, KIAA2013, KLF16, LAMP1, LASP1, LMNA, LMNB2, LRP10, LRRC59, MAFG, MAFK, MAN2B1, MAPKAP1, MAPKAPK2, MFN2, MGAT1,
MGAT4B, MINK1, MOGS, MYH9, MYO9B, NACC1, NCOR2, NDST1, NELFB, NFE2L1, NFKB2, NIBAN2, NOP9, NUCB1, OGDH, OGFR, P4HB, PACSIN2, PBX2, PCNX3, PES1, PHRF1, PIEZO1, PIM3, PKM,
PLCB3, PLEKHM2, PLXNB2, PNPLA6, PPARD, PPIF, PPP1R9B, PPP6R1, PRKCSH, PRPF19, PRRC2A, PSMD3, PTBP1, PTPA, RAB1B, RAB35, RAB5C, RAD23B, RAPGEF1, REXO1, RPS6KA4, RXRA, SART1, SBF1, SBNO2,
SCAF1, SDF4, SEC16A, SEC61A1, SENP3, SEPTIN9, SH3BP5L, SLC39A7, SLC4A2, SMARCD2, SMG5, SPHK1, STRN4, SUPT6H, SURF4, SZRD1, TAOK2, TBC1D9B, TFE3, TICAM1, TJP2, TKT, TLN1, TMBIM1, TMEM127,
TMEM259, TMEM63B, TNIP1, TPD52L2, TRAF7, TRAPPC10, TRIM25, TRIM28, TRIP10, U2AF2, UBE2Z, UBTF, UPF1, USF2, USP19, VASP, WDR1, WDR81, XAB2, YKT6, ZC3H12A, ZC3H7B, ZDHHC5, ZNF710, ZNF865
